# LINC01909

Organism: Homo sapiens
Source: Enrichr library lncHUB lncRNA Co-Expression
Set type: genes whose expression correlates most with the named gene across public RNA-seq samples
Resource: https://amp.pharm.mssm.edu/lnchub/

Genes (100):
SERPINC1, AMBP, ABCG5, AMDHD1, ADH1A, F12, SLC38A3, APOM, APOC1, C8B, UGT2B10, THPO, ITIH4, C8G, CYP2C9, PLG, SARDH, SERPINA2, ABCB4, F13B, APOA5, CYP27A1, SLC2A2, OTC, APOC3,
SMLR1, SERPIND1, ADH4, MST1, RIDA, CCL16, AKR1C4, IL27, A1BG, APOH, ASGR2, PON1, C4BPB, TFR2, AADAC, SAA4, RBP4, F7, MBL2, PLGLB2, MLXIPL, KLKB1, SERPINF2, CPB2, NR1I3,
CA5A, APCS, PIPOX, AGXT, HAO1, FTCD, A1CF, FUOM, GOLT1A, UPB1, C8A, CFHR1, PRAP1, SLC27A5, HJV, C17orf100, F11, GCKR, ITIH1, HP, MASP2, LECT2, MAT1A, GLYCTK, APOC4,
CPN2, ADH6, SLC13A5, ALB, HPX, ANG, PLGLB1, ASGR1, PLA2G12B, SERPINA10, LEAP2, HPD, APOC4-APOC2, APOC2, F2, ITIH3, PROC, HPR, CFHR2, GAMT, SERPINA4, TTPA, CPN1, ANGPTL3, AGMO
